# NFXL1 (nuclear transcription factor, X-box binding like 1)

Organism: Homo sapiens
Source: TransmiR v3, ChIP-seq

Level 1: binding at a predicted promoter (22):
- hsa-mir-4638
- hsa-mir-6787
- hsa-mir-6724-3
- hsa-mir-12136
- hsa-mir-4466
- hsa-mir-5194
- hsa-mir-10401
- hsa-mir-4429
- hsa-mir-5188
- hsa-mir-4710
- hsa-mir-3940
- hsa-mir-3680-2
- hsa-mir-652
- hsa-mir-3978
- hsa-mir-3648-1
- hsa-mir-6724-1
- hsa-mir-6132
- hsa-mir-4511
- hsa-mir-3143
- hsa-mir-4477b
- hsa-mir-8089
- hsa-mir-4477a

Level 2: binding at a promoter supported by high-throughput data (6):
hsa-let-7e, hsa-mir-612, hsa-mir-4762, hsa-mir-99b, hsa-mir-6846, hsa-mir-125a
